# Congenital stationary night blindness

Organism: Homo sapiens
Source: Human Protein Atlas

Genes (13):
- CACNA1F (calcium voltage-gated channel subunit alpha1 F)
- GNAT1 (G protein subunit alpha transducin 1)
- GNB3 (G protein subunit beta 3)
- GRK1 (G protein-coupled receptor kinase 1)
- GRM6 (glutamate metabotropic receptor 6)
- GUCY2D (guanylate cyclase 2D, retinal)
- LRIT3 (leucine rich repeat, Ig-like and transmembrane domains 3)
- NYX (nyctalopin)
- PDE6B (phosphodiesterase 6B)
- RHO (rhodopsin)
- SAG (S-antigen visual arrestin)
- SLC24A1 (solute carrier family 24 member 1)
- TRPM1 (transient receptor potential cation channel subfamily M member 1)
